Organism: Mus musculus
Source: Gene Ontology annotations
Aspect: molecular function
Evidence codes: IEA electronic annotation

Genes annotated directly (1):
- Nudt2 (nudix hydrolase 2): enables, IEA

Further genes annotated to more specific terms (2):
- Enpp3 (ectonucleotide pyrophosphatase/phosphodiesterase 3)
- Gars1 (glycyl-tRNA synthetase 1)

GO term: bis(5'-nucleosyl)-tetraphosphatase activity
Catalysis of the hydrolysis of P(1),P(4)-bis(5'-nucleosyl)tetraphosphate into two nucleotides.
Identifier: GO:0008796
Parent terms: is a pyrophosphatase activity
Child terms with annotated genes: bis(5'-nucleosyl)-tetraphosphatase (asymmetrical) activity (3)
